# regulation of diacylglycerol biosynthetic process

Organism: Homo sapiens
Source: Gene Ontology annotations
Aspect: biological process
Evidence codes: IMP mutant phenotype

Any process that modulates the frequency, rate or extent of diacylglycerol biosynthetic process.

Genes annotated directly (1):
- AVIL (advillin): involved in, IMP PMID:29058690

Identifier: GO:1900480
Synonyms: regulation of diacylglycerol anabolism; regulation of diacylglycerol biosynthesis; regulation of diacylglycerol formation; regulation of diacylglycerol synthesis
Parent terms: is a regulation of lipid biosynthetic process
Regulates: regulates diacylglycerol biosynthetic process
